Organism: Homo sapiens
Source: DisGeNET, all sources
Class: Laboratory Procedure

Score 0.1 to 0.3 (6):
EPHB2, ERBB4, PRKCE, MAPK12, RAB38, AGBL1

Disease: Triiodothyronine measurement
UMLS: C0428419
